microRNA set: GO0005839 proteasome core complex
Species: Homo sapiens
Database: miEAA, miRWalk GO mature

microRNAs (34):
- hsa-let-7a-5p
- hsa-let-7c-5p
- hsa-let-7e-5p
- hsa-miR-100-5p
- hsa-miR-106b-5p
- hsa-miR-107
- hsa-miR-10a-5p
- hsa-miR-1226-3p
- hsa-miR-125b-5p
- hsa-miR-132-3p
- hsa-miR-142-3p
- hsa-miR-151a-3p
- hsa-miR-185-3p
- hsa-miR-186-5p
- hsa-miR-18a-3p
- hsa-miR-18a-5p
- hsa-miR-191-5p
- hsa-miR-193b-3p
- hsa-miR-221-3p
- hsa-miR-25-3p
- hsa-miR-26a-5p
- hsa-miR-26b-5p
- hsa-miR-29c-3p
- hsa-miR-30e-5p
- hsa-miR-320a-3p
- hsa-miR-324-5p
- hsa-miR-346
- hsa-miR-378a-3p
- hsa-miR-423-3p
- hsa-miR-615-3p
- hsa-miR-744-5p
- hsa-miR-92a-3p
- hsa-miR-92b-3p
- hsa-miR-99a-5p
